Gene list: HUH-7
Species: Homo sapiens
Database: Harmonizome dataset COSMIC Cell Line Gene CNV Profiles
Description: HuH-7 is a well differentiated hepatocyte derived cellular carcinoma cell line that was originally taken from a liver tumor in a 57-year-old Japanese male in 1982. The line was established by Nakabayshi, H. and Sato, J. HuH-7 is an immortal cell line of epithelial-like tumorigenic cells. It usually grow in 2D monolayers. (Experimental Factor Ontology, EFO_0005384)
Set type: cell line
Association: gene-cell line associations by copy number variation of gene across cell lines
Measurement: copy number variation by microarray

High copy number (209):
EPHA5, BTBD18, MUC15, SELENOH, MED19, ZDHHC5, FIBIN, OSBP, YPEL4, SLC22A10, BBOX1, SLC5A12, SLC43A1, CTNND1, UBE2L6, TMX2, RTN4RL2, PLAAT4, TRMT10B, ZNF486, CLP1, EXOSC3, ZNF90, TIMM10, ZNF682,
MIR130A, LGALS12, SLC22A9, SMTNL1, SERPING1, PLAAT2, PLAAT5, PATL1, MIR3162, TOMM5, GRHPR, ATL3, FBXO10, TMX2-CTNND1, POLR1E, SPATA31D5P, ZCCHC7, SPATA31D4, SPATA31D3, ZBTB5, PLAAT3, SNORA26, ANO3, ERVMER34-1, OR5AK2,
RNF38, DANCR, OR5AK4P, PAX5, LINC01618, RTN3, MELK, MIR4449, GNE, RASL11B, LRRC66, DCUN1D4, USP46, SGCB, SPATA18, SCFD2, RIN1, NPAS4, CD248, B3GNT1, KLC2, RAB1B, BRMS1, TMEM151A, YIF1A,
PACS1, CNIH2, SLC29A2, CTSF, ACTN3, ZDHHC24, PELI3, CCS, RBM14, CCDC87, MRPL11, BBS1, RBM4B, RBM4, DPP3, RBM14-RBM4, SPTBN2, LRFN4, RHOD, RCE1, ALDH3B1, PC, NDUFS8, TOP6BL, C11orf86,
G2E3, TCIRG1, SYT12, MIR4691, LOC100506071, SCFD1, ANKRD13D, POLD4, COCH, UNC93B1, CHKA, GRK2, C11orf24, PPP1CA, LOC100130987, TBC1D10C, SSH3, ALDH3B2, CLCF1, RAD9A, DOC2GP, NUDT8, CARNS1, AIP, CABP4,
RPS6KB2, CABP2, KDM2A, KMT5B, AP4S1, TBX10, TMEM134, PTPRCAP, MIR624, GPR152, PRKD1, CDK2AP2, ACY3, CORO1B, PITPNM1, NDUFV1-DT, STRN3, LRP5, NDUFV1, MIR548AI, GSTP1, HECTD1, DTD2, HEATR5A, GPR33,
ARHGAP5, NUBPL, ARHGAP5-AS1, GAL, TESMIN, CPT1A, IGHMBP2, MRPL21, MRGPRD, MRGPRF, TPCN2, MYEOV, ZNF826P, ZNF737, KCNIP4-IT1, KCNIP4, PACRGL, ZNF208, DCAF10, ZNF100, LINC00664, LOC100505912, ZNF708, ZNF738, ADGRA3,
ZNF43, ZNF493, ZNF85, ZNF431, ZNF714, ZNF429, SLC25A51, ZNF430, LOC641367, FRMPD1, GBA3, SLIT2, MIR218-1, SLIT2-IT1, MIR4275, PPARGC1A, MIR3914-1, MIR3914-2, ZNF66, SPATA31D1, MIR548AJ2, ZNF626, GALNT17, PCDH7, CALN1,
OR4C11, OR9G9, OR9G4, OR8U8, OR4C16, OR4C15, AUTS2, FAM86C2P, PPP6R3

Low copy number (38):
- MIR4328 (microRNA 4328)
- P2RY10 (P2Y receptor family member 10)
- LPAR4 (lysophosphatidic acid receptor 4)
- ITM2A (integral membrane protein 2A)
- TBX22 (T-box transcription factor 22)
- RTL3 (retrotransposon Gag like 3)
- GPR174 (G protein-coupled receptor 174)
- HMGN5 (high mobility group nucleosome binding domain 5)
- SH3BGRL (SH3 domain binding glutamate rich protein like)
- TUBA3C (tubulin alpha 3c)
- LINC00442 (long independently transcribed non-coding RNA 442)
- RNU6-52P (RNA, U6 small nuclear 52, pseudogene)
- BRWD3 (bromodomain and WD repeat domain containing 3)
- TENT5D (terminal nucleotidyltransferase 5D)
- ANKRD26P3 (ankyrin repeat domain 26 pseudogene 3)
- ANKRD20A9P (ankyrin repeat domain 20 family member A9, pseudogene)
- LINC00417 (long intergenic non-protein coding RNA 417)
- CHM (CHM Rab escort protein)
- POU3F4 (POU class 3 homeobox 4)
- PCDH11X (protocadherin 11 X-linked)
- NAP1L3 (nucleosome assembly protein 1 like 3)
- POF1B (POF1B actin binding protein)
- TGIF2LX (TGFB induced factor homeobox 2 like X-linked)
- DACH2 (dachshund family transcription factor 2)
- ZNF711 (ZFX family zinc finger ZNF711)
- SATL1 (spermidine/spermine N1-acetyl transferase like 1)
- UBE2DNL (ubiquitin conjugating enzyme E2 D N-terminal like (pseudogene))
- RPS6KA6 (ribosomal protein S6 kinase A6)
- FAM133A (family with sequence similarity 133 member A)
- PABPC5 (poly(A) binding protein cytoplasmic 5)
- HDX (highly divergent homeobox)
- CPXCR1 (CPX chromosome region candidate 1)
- APOOL (apolipoprotein O like)
- KLHL4 (kelch like family member 4)
- CYLC1 (cylicin 1)
- RPA4 (replication protein A4)
- DIAPH2 (diaphanous related formin 2)
- BTNL3 (butyrophilin like 3)
